lncRNA catabolic process
Drosophila melanogaster, Gene Ontology annotations

The chemical reactions and pathways resulting in the breakdown of lncRNAs, non-coding RNAs over 200 nucleotides in length.

Identifier: GO:0110064
Synonyms: lncRNA breakdown; lncRNA catabolism; lncRNA degradation
Parent terms: is a RNA catabolic process
Aspect: biological process
Evidence codes: IMP mutant phenotype

Genes annotated directly (2):
- Dcr-2 (Dicer-2): involved in, IMP (has input asRNA:ASTR) PMID:28970471
- DIP1 (DISCO Interacting Protein 1): involved in, IMP (has input sisRNA:1) PMID:28970471
